Structure: adult brain surface glial cell
Species: Drosophila melanogaster
Database: Alliance of Genome Resources curated wild-type expression
Description: Glial cell that is associated with the surface of the adult brain.
Identifier: FBbt:00100500
Synonyms: adult brain surface associated glial cell
Parent terms: is a CNS surface glial cell; is a adult surface glial cell; is a adult CNS glial cell; part of adult brain
Child terms with annotated genes: adult subretinal glial cell (9); adult brain perineurial glial cell (15); adult brain subperineurial glial cell (15)

Genes expressed here (3):
- Indy (I'm not dead yet): (adult stage, in situ reporter) PMID:25426014
- vkg (viking): (adult stage, in situ reporter) PMID:25426014
- Ilk (Integrin linked kinase): (adult stage, in situ reporter) PMID:25426014

Further genes annotated to more specific terms (25):
Tsp42Ed, Vmat, sws, Oatp58Dc, Mdr65, lama, moody, MFS14, yki, CG8036, svp, ImpL2, spin, for, Vha55, hry, CG3036, rb, apt, Ntan1, CG10444, Inx2, Gli, Oda, Bsg
